Organism: Mus musculus
Source: Rat Genome Database disease ontology annotations
Evidence codes: IEP expression pattern; ISO sequence orthology

Genes annotated directly (38):
- Abcb4 (ATP-binding cassette, sub-family B member 4): ISO from ClinVar PMID:25741868
- Apc (APC, WNT signaling pathway regulator): ISO from ClinVar PMID:1316610
- Apoa1 (apolipoprotein A-I): ISO PMID:27974108
- Arid1a (AT-rich interaction domain 1A): ISO from ClinVar PMID:22009941
- Axin2 (axin 2): ISO PMID:11809809
- Cdh1 (cadherin 1): ISO PMID:16465411
- Cldn1 (claudin 1): severity, IEP PMID:16647953
- Col7a1 (collagen, type VII, alpha 1): ISO from ClinVar PMID:28492532
- Ctnnb1 (catenin beta 1): ISO from ClinVar PMID:10398436; ISO PMID:10398436; ISO from CTD PMID:21237236
- Dhcr7 (7-dehydrocholesterol reductase): ISO from ClinVar PMID:25741868
- Dis3l2 (DIS3 like 3'-5' exoribonuclease 2): ISO from ClinVar PMID:28492532
- Dock8 (dedicator of cytokinesis 8): ISO from ClinVar PMID:28492532
- Dpep1 (dipeptidase 1): ameliorates, ISO PMID:31541079
- Drosha (drosha, ribonuclease type III): ISO from ClinVar PMID:25741868
- Ep300 (E1A binding protein p300): ISO from ClinVar PMID:28492532
- Fancd2 (Fanconi anemia, complementation group D2): ISO from ClinVar PMID:25741868
- Fas (Fas cell surface death receptor): ISO PMID:10398166; ISO from ClinVar PMID:28492532
- Fh1 (fumarate hydratase 1): ISO from ClinVar PMID:25741868
- Flna (filamin, alpha): ISO from ClinVar PMID:28492532
- Gli3 (GLI-Kruppel family member GLI3): ISO from ClinVar PMID:25741868
- Gpc3 (glypican 3): ISO PMID:23530909
- Igf2 (insulin-like growth factor 2): ISO from CTD PMID:23958494
- Jag1 (jagged 1): ISO from ClinVar PMID:25741868
- Mir193a (microRNA 193a): exacerbates, ISO PMID:31541079
- Mir21a (microRNA 21a): ISO PMID:27601233
- Mir34a (microRNA 34a): severity, ISO PMID:27046304
- Mki67 (antigen identified by monoclonal antibody Ki 67): ameliorates, ISO PMID:31541079
- Nap1l1 (nucleosome assembly protein 1-like 1): ISO PMID:12935928
- Pcna (proliferating cell nuclear antigen): ISO from CTD PMID:11560253
- Ren1 (renin 1 structural): ISO from ClinVar PMID:25741868
- Sall1 (spalt like transcription factor 1): ISO PMID:23822878
- Sall4 (spalt like transcription factor 4): ISO PMID:23822878
- Slx4 (SLX4 structure-specific endonuclease subunit): ISO from ClinVar PMID:25741868
- Smo (smoothened, frizzled class receptor): ISO PMID:21159571
- Spop (speckle-type BTB/POZ protein): ISO PMID:24912477
- Tgfa (transforming growth factor alpha): ISO from CTD PMID:11560253
- Trp53 (transformation related protein 53): ISO from ClinVar PMID:12826609
- Zfhx3 (zinc finger homeobox 3): ISO PMID:33368532

Genes annotated directly: ISO from ClinVar (9):
Frmpd1, Nynrin, Recql, Ndrg4, Fah, Rhbdf2, Tgfbr2, Mutyh, Ext2

Disease: hepatoblastoma
A malignant neoplasm occurring in young children, primarily in the liver, composed of tissue resembling embryonal or fetal hepatic epithelium, or mixed epithelial and mesenchymal tissues. (Stedman, 25th ed)
Identifier: DOID:687
Synonyms: HBL; hepatoblastomas
Parent terms: is a liver cancer; is a Complex and Mixed Neoplasms
